Isoodon macrourus: curated Gene Ontology annotations
Source: UniProt-GOA
Evidence codes: ISS sequence or structural similarity

mitochondrial inner membrane (cellular component, GO:0005743)
- MT-CYB (Cytochrome b): located in, ISS
- MT-ND4L (NADH-ubiquinone oxidoreductase chain 4L): located in, ISS

respiratory chain complex I (cellular component, GO:0045271)
- MT-ND4L: part of, ISS

NADH dehydrogenase (ubiquinone) activity (molecular function, GO:0008137)
- MT-ND4L: enables, ISS
